Organism: Homo sapiens
Source: ChEA3 tissue library, colon
Content: genes co-expressed with the factor in samples of this tissue

Co-expressed genes (300):
ZNF606, STPG1, ZNF577, GALT, AC104532.2, TMEM134, SLC25A53, SFXN5, SGK3, ZNF767P, RP11-849H4.2, DCAF6, CCDC159, FSAF1, RBKS, TAMM41, RP11-77K12.1, RNPC3, COG1, BBS1, PPIL6, PLPBP, MANSC1, PCTP, ZFP64,
OXNAD1, AUP1, SPRYD4, RP11-20I23.3, RP11-255H23.2, AP3S2, PRR15L, ZNF226, C1orf210, PEDS1, PDSS2, B3GNT8, LAMTOR1, SMIM19, RNF5, NUDT16L2P, ZNRF2, C9orf152, NDUFA7, TMEM171, TCN2, TMEM143, ALG9, BOLA3, TMEM72,
CDK2AP2, COPS5, ANKMY1, SUCLG1, F8A3, LXN, TAPBP, ATP23, RNF146, RP11-80H5.5, TRIP4, C12orf43, SIDT1, CAAP1, NPHP3-ACAD11, STAM2, CIDECP1, ATAT1, PLPP6, RP11-561C5.4, TSLIG1, ABHD14B, ASCC1, ZSWIM1, SPIB,
COMMD7, CCL15-CCL14, SQOR, GPR160, AC011513.3, MARCHF3, EMC4, CXCL14, DNAJC15, HYKK, RDH5, DR1, REEP4, NBR2, TRIM38, CHMP6, ZNF706, ABCC11, SSBP2, CISD1, NMUR1, DFFB, HACE1, TMED5, MCEE,
PHF11, IL10RB, PRSS3, RP4-613B23.5, SYNJ2BP-COX16, PEX16, GANC, ATOH1, LINS1, SLC35E2A, PIN1, TMSB4XP4, TCHP, SLC29A3, ZNF71, RETREG3, BTD, SLC51B, SOX30, DTNBP1, ZP3, NDUFA12, RP11-371E8.4, DCAKD, TMEM98,
ALDH2, MAP1LC3A, SCML4, C14orf119, TECR, NDUFA3, GPR35, TMEM69, WASH3P, SLC35A4, OST4, SLC38A6, FARS2, ELF2, PPDPF, CARINH, RPS27L, RSBN1L, ARMCX4, TTPA, ISCA1, GOLGA7, GSS, BLOC1S4, BORCS8-MEF2B,
ZNF691, IQSEC2, C19orf53, LRRC24, CYP39A1, POLD4, SH3BGRL3, NDUFC2-KCTD14, ZFP3, ZNF576, HERC2P4, FXYD1, STOML1, TENT2, CD160, ZNF341, MFSD8, DNAJC17, NXPE4, ZCCHC10, GLOD5, TBC1D10A, TRMT2B, CYTH1, OTUB1,
ZNHIT6, RNASE1, CPT2, BIN3, DDX20, USP30, STARD5, FOLR2, UBE2L5, PEX11B, PCBD2, ZNF396, AC241585.1, HOXA3, RP11-244H3.4, PEX14, AC004980.7, FAM120AOS, ABHD8, PTGES3L, COPE, ATP6V0D1, TRIM3, SIRT7, TNFSF10,
PIK3R2, PNPLA4, LGALS3, MPV17, SUGT1, FAXDC2, ZNF346, CDPF1, DSCAML1, IAH1, CAPN13, MRPL34, PIP4K2C, MTARC1, CCL28, TPP1, ZNF687, ETFRF1, RP1-169K13.3, ANO7L1, RP11-404P21.8, RPH3AL, PARP3, ABHD13, SPA17,
TAOK3, ATP5PF, AP5S1, MIF4GD, APBA3, MRPL43, RP5-874C20.8, RAB2A, FKBP2, C20orf96, GAL3ST2, STAMBPL1, MTG1, NAA38, C1orf52, OGDH, ZNF771, IFIH1, PDLIM1, ATF1, PKN2, FDX1, SDCCAG8, POLR2I, DHRS4,
ECD, NDUFB6, ATG10, ST3GAL6, DND1P1, MKRN2OS, OTUD7A, AC009237.8, HAPLN1, PIN4, MTERF1, P2RY6, HECTD2, AC138517.6, GPR34, BOLA2, CUX1, TPST2, STX5, DAD1, NOL7, POMK, MPC1, TAPBPL, MAGEH1,
RNLS, IFI35, C19orf67, ZDHHC13, RABGGTA, MAT2B, TOP3A, FAM177B, ZNF414, ACTR3C, GTF2E1, RP11-286N22.8, PHGR1, SMAP1, ZNF507, CCDC7, PFN1, NDUFAF6, PSTK, SPIN2B, TBC1D31, DAO, OLFML3, PLPP5, TMBIM4

Transcription factor: ZNF682 (zinc finger protein 682)
